T helper 1(Th1) cell, Pancreatic duct
Homo sapiens, CellMarker 2.0

Cell Ontology: CL:0000545
Papers: Fungal mycobiome drives IL-33 secretion and type 2 immunity in pancreatic cancer. Cancer cell 2022 (PMID 35120601)
Tissue: Pancreatic duct
Condition: normal

Marker genes (4):
- CD3: experiment (PMID 35120601)
- CD4 (CD4 molecule): experiment (PMID 35120601)
- PTPRC (protein tyrosine phosphatase receptor type C): reported as CD45; experiment (PMID 35120601)
- TBX21 (T-box transcription factor 21): experiment (PMID 35120601)
